Transcription factor: ZNF737 (zinc finger protein 737)
Species: Homo sapiens
Database: ChEA3, ARCHS4 co-expression library
Content: the 300 genes whose expression follows the factor's most closely across public RNA-seq samples

Co-expressed genes (300):
MLLT11, ZNF626, FNBP1L, SOX11, GSTA4, HDGF, WSB1, NREP, U2AF2, LRRC59, TUBA1A, MARCHF6, SOX4, SSBP2, ZNF708, CAPNS1, CXADR, GNG2, NACC1, NELFB, UPF1, CHMP4B, ZNF713, GANAB, EIF4G1,
MGAT4B, NFE2L1, SZRD1, MOGS, HNRNPL, ZNF253, PRPF19, ZNF891, STMN1, SDF4, APH1A, INPPL1, DVL1, PRKCSH, TCF23, TRAF7, P4HB, ZNF793, RAB1B, ZNF91, IRAK1, ZNF254, ZNF382, WDR1, TRIM28,
NOP9, ZNF292, CTDNEP1, YKT6, GNB1, BAG6, ATXN7L3, IZUMO2, ZNF506, RAB35, ERF, ZBTB8B, RAD23B, LAMP1, EIF3B, ZNF738, YBX1, DAZAP1, HCAR1, ZNF598, CCDC90B, TMEM259, ATAT1, VARS1, EIF5A,
CENPB, NUCB1, ZNF431, PRRC2A, ZNF675, FAM221A, TUBB3, LRRC49, AKT1, ARHGDIA, ARF3, SLC4A2, TTC3, MAP2, FLII, SANBR, RO60, ZNF660, PKM, MYO1C, SCAF1, CRMP1, SLC39A7, HNRNPAB, ACTN4,
PES1, INTS1, UBE2M, MINK1, PCDHB2, WDR17, LMNB2, KLHL7, TULP4, NPFFR1, ATAD3A, HDLBP, TAOK2, TMED9, DCC, PPP6R1, INF2, FGF13, RGPD5, IPO5P1, HNRNPUL1, TKT, PRKACA, RAB5C, ARFGAP1,
AP4S1, FZD3, SRP9, OLA1P3, GRINA, PLEKHM2, PTPA, ZNF43, NIBAN2, ISY1-RAB43, SCRIB, PLCB3, TPD52L2, TMEM169, CRTAP, DPYSL5, ZNF260, PPP1R14B, TUBB2B, RUFY3, SART1, LINC02210, ACTN1, ZFP14, ZC2HC1A,
ZNF568, DNAJC5, GCN1, OR7D2, KPNB1, FAM120A, TRIM36, CSNK1G2, ZNF677, ZDHHC5, DAAM1, SSRP1, GIPC1, ZNF483, PCDHA4, UBE2Z, GTF2IRD2, SEC61A1, TFE3, CLPTM1L, TLN1, LZTS2, SPATA6L, HIRA, RPS6KA4,
CA5A, GNB2, MLEC, RPL12, CERS2, CDC42BPB, HNRNPUL2-BSCL2, WNK3, MAGI2, ZNF430, NOMO2, LASP1, MFN2, SH3BP5L, SMG5, KIR3DX1, ATP1A1, ZNF716, RHOC, MAZ, ZNF486, SUPT6H, TNRC6B, EEF2, N4BP2L2,
AP3D1, TAGLN3, EYS, ACBD7, TMEM35A, MYH9, MRPL42, KIAA2013, ZNF665, RCN2, KIF1C, LHFPL5, ZNF610, ST18, HTN1, CALR, UBE2Q2P2, KLF16, AKT1S1, ZNF774, UBE2Q1, MAP2K2, ZDHHC15, PCDHA9, PIEZO1,
CD200, ZNF787, HNRNPUL2, ZNF674, CSRNP3, RER1, DDX5, PCNX3, HDAC2, MAPKAPK2, ST8SIA2, BLTP2, DUS1L, PSMD3, PKD1L2, SNRNP70, GSK3A, ADAM15, PTBP2, CANT1, ZNF442, FLNA, DDX54, MAP7D1, TRIM73,
METTL6, GATAD2A, ZNF426, ZNF124, CNOT12, PCDHA10, GALR1, ZNF826P, GDAP1, PPP1R9B, BAZ2B, INA, ASB3, CLASP2, SENP3, TSLIG3C, NCLN, TRAPPC2, USP5, PPIP5K2, CATSPERG, PPP1R12C, CLUH, MRLN, TMEM68,
MAPK10, PDAP1, MAFK, PLXNB2, ADGRD2, TIGD1, ESRRA, TTLL12, MCF2L2, MAP3K13, ZBTB8A, ZNF8, BCAS4, KDM5C, CA5B, PPP5D1P, ZNF37BP, SLC27A4, ZNF566, SND1, CD81, STRN4, FOXL2NB, INCENP, ZNF100
